FOXP2 (forkhead box P2)
Homo sapiens, ChEA3 tissue library, heart

Content: genes co-expressed with the factor in samples of this tissue

Co-expressed genes (300):
ZNF559-ZNF177 MACROD2 ZNF573 ZNF283 FAM221A EML6 SLC25A16 FAM204A STX17 PTPN7 TTC21B ZNF793 BCLAF3 CMSS1 ADGRE2 FAM47E ZNF554 ZNF225 ZNF717 DENND6A NSUN6 HERC1 ANKRD44 BEND7 MCM9
TMEM144 P2RX4 MARK1 ABRAXAS1 ZNF780A FLACC1 SSTR2 FGGY PRELID2 INO80D WDR70 ANKRD26 ZNF569 EML1 ZNF782 SPEF2 ZNF846 AMN1 EPC1 LILRB4 DUOX1 GTPBP10 CDKL5 MYO9A POT1
ZNF546 ENTPD3 KLRD1 CCDC146 ZNF250 PEX1 DLEU1 ZNF829 CTD-2554C21.2 KIAA2012 LINC01347 ASB9 RP11-153M7.3 ANKAR CCDC18 ZNF234 ORC3 KIF6 KALRN HYKK NCKAP1L SCGB2B2 ITGA9 OPRD1 ANO5
NAALADL2 FAR2 MNAT1 IFT38 P2RX7 ZNF101 EEF2K ZNF333 RP11-9J18.1 ZNF568 SOX5 DLG2 ADGRB3 SLC16A10 CEP152 KCNB1 AOAH NCMAP MCPH1 ZSCAN20 TPH2 ZBTB35 LCORL RORA DIRC3
HYCC2 AKAP13 ZNF233 UBR2 TCEANC APIP GPHN CEP112 NUGGC DNAL1 RP11-568K15.1 SMIM8 CA5B ZNF562 CBLL1 FBXO16 CNOT10 CAPS2 ZNF431 DIS3L RASGEF1B HNRNPA1P54 C21orf91 GPATCH2L NEK5
GDA RP11-226E21.4 EFCAB3 PLCB1 STRN3 CFAP70 ZNF529 RDH16 NCOR1 KLF8 ZFP14 TLN2 CCDC181 MAPKAPK5 MYCBP2 GSTO2 IL15 ZNF788P TDRD3 SPATA17 CYB5R5 LRRC74B RPSAP36 GEMIN6 ZFP82
PGPEP1L MTO1 HSD17B2 XKR4 ZNF462 SLC6A12 LRRC34 ATAD2B RNASEH2B SCAPER ZNF273 SMG1P1 HAUS2 KRABD4 USH2A CREB1 CD96 NAB1 RP11-1023L17.1 TULP4 LARP7 OXNAD1 DPY19L4 CNTLN TTC5
PUS7L CECR7 SMIM31 FAM161B ZNF780B ZNF774 POLK ULK4 ZNF530 RAD52 CHST12 RP11-308D16.2 TMEM62 KIN CFAP107 ZNF527 PER3 CEP43 ZNF674 ZNF426 NSMCE2 ZNF420 HEATR5B KRT18P31 ZNF407
ZNF44 RCAN3 DNAH3 PFN1P2 ZBTB25 ZNF557 HAVCR2 DIAPH2 MAP3K4 KAT6B IGFL4 ALKAL2 SRGAP3 TIAL1 EFHC1 HEMK2 FMO2 CCDC186 HIBCH LMNTD1 ZFAND4 CFAP92 FBXO27 FXYD6-FXYD2 PIP4P2
KLHL27 WDFY3 ABCB9 ELP3 SUGT1 CHST6 ESR1 ZNF470 ANKRD36C NMNAT1 NDUFV2 CCDC171 CACNA1E TANGO6 FANCC GTF2IP7 ADGRL3 ZNF510 CATSPERB PLEKHA3 CEP350 RP11-176H8.1 ZNF549 ZNF519 BIRC6
EYA1 SIGLEC8 ZNF559 RP11-252A24.2 CYP7B1 ZNF548 LILRA1 NPM1P8 DSG1 GUCY1A2 BMS1P1 ZNF26 PIWIL4 USP3 FGD4 RAB11FIP2 ASRGL1 RBM26 ZNF570 RP11-153I24.5 STXBP4 RNF2 ABCC9 DISC1 ZNF461
MRPL42 DMC1 KIF27 DNAJC24 CR1 ESR2 TCTN2 DMAC2L TRAF3IP2 DNAI4 MPV17L KRIT1 TDRKH ZNF490 KIF25 AKR1B15 FRG1HP ZNF442 GOLGA8R DNAAF1 FAM13C RFTN2 ASB14 RP11-47I22.4 DTWD1
